# Congenital tufting enteropathy

Organism: Homo sapiens
Source: Orphanet rare diseases and associated genes

Congenital Tufting Enteropathy is a rare congenital enteropathy presenting with early-onset severe and intractable diarrhea that leads to irreversible intestinal failure.

Associated genes (1):
- EPCAM (epithelial cell adhesion molecule): disease-causing germline mutation(s), PMID:18572020

Identifier: ORPHA:92050
Parent terms: is a Intractable diarrhea of infancy; is a Congenital enteropathy involving intestinal mucosa development; is a Rare congenital/chronic/intractable diarrhea with inflammatory bowel disease; is a Genetic intractable diarrhea of infancy
